Organism: Macaca mulatta
Source: Gene Ontology annotations
Aspect: molecular function
Evidence codes: IBA biological aspect of ancestor; IEA electronic annotation

Genes annotated directly (1):
- SDCBP: enables, IEA; IBA

Genes annotated directly: enables, IEA (4):
CHRD, GPNMB, HPSE, TNC

GO term: syndecan binding
Binding to syndecan, an integral membrane proteoglycan (250-300 kDa) associated largely with epithelial cells.
Identifier: GO:0045545
Parent terms: is a proteoglycan binding
